Organism: Caenorhabditis elegans
Source: WormEnrichr library Coexpression Predicted GO Biological Process 2018
Set type: genes predicted for the term from their co-expression with genes already linked to it

Genes (109):
acin-1, apc-11, arx-7, B0336.13, bir-1, bub-3, bud-31, cdl-1, cec-4, ceh-21, cfim-1, chaf-1, cic-1, cir-1, cks-1, crn-1, csc-1, csn-5, cup-2, cyb-1, dpff-1, dpy-30, dscc-1, dss-1, dxbp-1,
efl-1, eme-1, F22B5.10, F33H2.3, F49C12.11, F53E10.6, fndc-1, frg-1, gut-2, hel-1, his-72, hpl-2, kbp-2, kin-10, knl-3, leo-1, let-49, lin-37, lin-53, lmtr-2, lsm-1, lsm-4, lsm-5, mdt-18, mdt-19,
mis-12, mog-3, mrg-1, npp-18, pcn-1, pdr-1, pen-2, pmlr-1, pold-2, popl-4, pqbp-1.1, prp-40, ran-1, rbx-1, repo-1, rfc-2, rfc-3, rnp-2, rnp-3, rnp-4, rnp-5, rnp-7, rpa-2, rpb-7, rsp-2,
rsp-3, rsp-4, rsp-6, rsp-8, sap-49, sas-6, sex-1, sftb-6, sld-5, smo-1, smu-2, snfc-5, snr-3, snr-5, snr-6, snrp-3, snu-13, sut-6, swan-1, T07F8.4, T19H12.2, taf-10, taf-6.1, tba-1, tdp-1,
tipn-1, top-1, ubc-18, ubh-2, unc-61, ung-1, vps-72, Y48A6B.3, ZK973.9

Gene list: pre-mRNA cleavage required for polyadenylation (GO:0098789)
